Gene list: regulation of adaptive immune response based on somatic recombination of immune receptors built from immunoglobulin superfamily domains
Species: Homo sapiens
Database: Harmonizome dataset GO Biological Process Annotations
Description: Any process that modulates the frequency, rate, or extent of an adaptive immune response based on somatic recombination of immune receptors built from immunoglobulin superfamily domains. An example of this process is found in the Gnathostomata. (Gene Ontology, GO_0002822)
Link: http://amigo.geneontology.org/amigo/term/GO:0002822
Set type: biological process
Association: gene-biological process associations from curated gene annotations
Measurement: association by literature curation

Genes (99):
FOXP3, NLRP10, NSD2, HLA-G, PPP3CB, C3, PRKCZ, TGFB1, RIPK3, HLA-F, RIPK2, PAXIP1, ADA, APLF, AZGP1, MR1, SUPT6H, IL4, FOXJ1, TRAF2, SOCS5, IL12A, NDFIP1, MAP3K7, BTK,
XCL1, RSAD2, IL23R, TBX21, CCR2, TNFSF13B, PTPN6, TNFAIP3, IL33, CD80, IL2, ZP3, IL7R, IL12RB1, HPX, HLX, IFNB1, PRKCQ, STX7, STAT6, TNFSF13, LTA, IL23A, C4BPB, PTPRC,
TNF, HFE, CD226, VSIR, IFNA2, SLC11A1, IL12B, IL10, LILRB1, FCER2, CD40, CD28, RC3H1, IL27RA, HSPD1, NOD2, WAS, TNFRSF13C, JAK3, IL1B, TRAF6, SASH3, BCL6, IFNG, FCER1A,
EXOSC3, P2RX7, CLC, B2M, TNFSF4, NECTIN2, MEF2C, ZBTB1, IL4R, IL33R, TRPM4, HLA-E, FCER1G, CLCF1, THOC1, CR1, FADD, FZD5, IL27, CCL19, PVR, C4BPA, IL20RB, MALT1
